Organism: Drosophila melanogaster
Source: FlyBase phenotype annotations (phenotypic class, or the anatomical structure affected)

Genes whose perturbation gives this phenotype (3):
- bru1 (bruno 1): bru1<WH> PMID:16399084; bru1<WH> (supernumerary) PMID:16399084; bru1<QB> (supernumerary) PMID:16399084; 3 more
- Fmr1 (Fragile X messenger ribonucleoprotein 1): Fmr1<3> PMID:15737929
- pum (pumilio): pum<unspecified> PMID:14660550

Phenotype: germ cell
